# PMC10846380__F6

Organism: Homo sapiens
Source: Harmonizome dataset PFOCR Pathway Figure Associations 2024
Set type: pathway
Association: protein-pathway associations extracted from figures in published literature
Measurement: association by literature curation

CK1A degradation by FPFT-2216 and subsequent p53 pathway activation and CBM complex/NFKB pathway inhibition (Pathway Figure Optical Character Recognition, )

Genes (7):
- CRBN (cereblon)
- CUL4A (cullin 4A)
- CARD11 (caspase recruitment domain family member 11)
- BCL10 (BCL10 immune signaling adaptor)
- MDM2 (MDM2 proto-oncogene)
- MALT1 (MALT1 paracaspase)
- DDB1 (damage specific DNA binding protein 1)

Study: PMC10846380
Link: https://pfocr.wikipathways.org/figures/PMC10846380__F6.html
